# PANC-02-03

Organism: Homo sapiens
Source: Harmonizome dataset Sanger Dependency Map Cancer Cell Line Proteomics
Set type: cell line
Association: gene-cell line associations by differential expression of genes across cell lines
Measurement: protein expression by mass spectrometry

cell line derived from Pancreatic Carcinoma Tumour (Cell Model Passports, SIDM01139)

Higher abundance (100):
- LAMTOR2 (late endosomal/lysosomal adaptor, MAPK and MTOR activator 2)
- SAMD4B (sterile alpha motif domain containing 4B)
- LAMTOR3 (late endosomal/lysosomal adaptor, MAPK and MTOR activator 3)
- PUM3 (pumilio RNA binding family member 3)
- SOD1 (superoxide dismutase 1)
- EXOSC10 (exosome component 10)
- DHODH (dihydroorotate dehydrogenase (quinone))
- HSCB (HscB mitochondrial iron-sulfur cluster cochaperone)
- BCAS3 (BCAS3 microtubule associated cell migration factor)
- MILR1 (mast cell immunoglobulin like receptor 1)
- SPTLC2 (serine palmitoyltransferase long chain base subunit 2)
- MRPL49 (mitochondrial ribosomal protein L49)
- MRPL16 (mitochondrial ribosomal protein L16)
- MRPL22 (mitochondrial ribosomal protein L22)
- GSE1 (Gse1 coiled-coil protein)
- FUT8 (fucosyltransferase 8)
- PCBP4 (poly(rC) binding protein 4)
- SLC27A3 (solute carrier family 27 member 3)
- GOSR2 (golgi SNAP receptor complex member 2)
- EXOSC6 (exosome component 6)
- DARS2 (aspartyl-tRNA synthetase 2, mitochondrial)
- CD58 (CD58 molecule)
- PRPF40A (pre-mRNA processing factor 40A)
- MRPL44 (mitochondrial ribosomal protein L44)
- PTRH1 (peptidyl-tRNA hydrolase 1 homolog)
- LAMTOR1 (late endosomal/lysosomal adaptor, MAPK and MTOR activator 1)
- MECR (mitochondrial trans-2-enoyl-CoA reductase)
- TXNL4A (thioredoxin like 4A)
- MRPL54 (mitochondrial ribosomal protein L54)
- CANT1 (calcium activated nucleotidase 1)
- GFM2 (GTP dependent ribosome recycling factor mitochondrial GFM2)
- MRPL28 (mitochondrial ribosomal protein L28)
- GLRX5 (glutaredoxin 5)
- PFKL (phosphofructokinase, liver type)
- NGDN (neuroguidin)
- MGME1 (mitochondrial genome maintenance exonuclease 1)
- LOC105371745
- RFC1 (replication factor C subunit 1)
- PODXL (podocalyxin like)
- SRCIN1 (SRC kinase signaling inhibitor 1)
- MRPL4 (mitochondrial ribosomal protein L4)
- TRBV7-6 (T cell receptor beta variable 7-6)
- MTFP1 (mitochondrial fission process 1)
- HMGCL (3-hydroxy-3-methylglutaryl-CoA lyase)
- IGFBP6 (insulin like growth factor binding protein 6)
- MRPL10 (mitochondrial ribosomal protein L10)
- KIF21A (kinesin family member 21A)
- MRPL17 (mitochondrial ribosomal protein L17)
- WNK1 (WNK lysine deficient protein kinase 1)
- MRPL38 (mitochondrial ribosomal protein L38)
- MRRF (mitochondrial ribosome recycling factor)
- ITGB4 (integrin subunit beta 4)
- ZFC3H1 (zinc finger C3H1-type containing)
- LSG1 (large 60S subunit nuclear export GTPase 1)
- ALDH3B1 (aldehyde dehydrogenase 3 family member B1)
- EXOSC9 (exosome component 9)
- PIN4 (peptidylprolyl cis/trans isomerase, NIMA-interacting 4)
- EXOSC2 (exosome component 2)
- STIM1 (stromal interaction molecule 1)
- INF2 (inverted formin 2)
- ZBTB7A (zinc finger and BTB domain containing 7A)
- MRPL15 (mitochondrial ribosomal protein L15)
- MRPL19 (mitochondrial ribosomal protein L19)
- GLYCTK (glycerate kinase)
- GRPEL1 (GrpE like 1, mitochondrial)
- OCIAD1 (OCIA domain containing 1)
- MRPL27 (mitochondrial ribosomal protein L27)
- SPTLC1 (serine palmitoyltransferase long chain base subunit 1)
- ANK1 (ankyrin 1)
- RAB11B (RAB11B, member RAS oncogene family)
- SLMAP (sarcolemma associated protein)
- MRPL43 (mitochondrial ribosomal protein L43)
- SURF1 (SURF1 cytochrome c oxidase assembly factor)
- PES1 (pescadillo ribosomal biogenesis factor 1)
- BIRC6 (baculoviral IAP repeat containing 6)
- RDH14 (retinol dehydrogenase 14)
- EXOSC5 (exosome component 5)
- MALSU1 (mitochondrial assembly of ribosomal large subunit 1)
- VDAC3 (voltage dependent anion channel 3)
- ACSF2 (acyl-CoA synthetase family member 2)
- MRPL11 (mitochondrial ribosomal protein L11)
- LOC105375028 (uncharacterized LOC105375028)
- FAM3C (FAM3 metabolism regulating signaling molecule C)
- MRPL50 (mitochondrial ribosomal protein L50)
- NR2C2 (nuclear receptor subfamily 2 group C member 2)
- CHP1 (calcineurin like EF-hand protein 1)
- ABHD10 (abhydrolase domain containing 10, depalmitoylase)
- LANCL2 (LanC like glutathione S-transferase 2)
- C1D (C1D nuclear receptor corepressor)
- LOC101929355
- LGALS3BP (galectin 3 binding protein)
- NEO1 (neogenin 1)
- PPL (periplakin)
- UACA (uveal autoantigen with coiled-coil domains and ankyrin repeats)
- TMX3 (thioredoxin related transmembrane protein 3)
- SYNE3 (spectrin repeat containing nuclear envelope family member 3)
- DHRS7 (dehydrogenase/reductase 7)
- ADH7 (alcohol dehydrogenase 7 (class IV), mu or sigma polypeptide)
- SYAP1 (synapse associated protein 1)
- MYO19 (myosin XIX)

Lower abundance (96):
- ABHD16A (abhydrolase domain containing 16A, phospholipase)
- ACAT2 (acetyl-CoA acetyltransferase 2)
- ADD3 (adducin 3)
- ADISSP (adipose secreted signaling protein)
- AGFG1 (ArfGAP with FG repeats 1)
- AKT1S1 (AKT1 substrate 1)
- ARHGAP23 (Rho GTPase activating protein 23)
- BCL10 (BCL10 immune signaling adaptor)
- C6orf132 (chromosome 6 open reading frame 132)
- C8orf33 (chromosome 8 open reading frame 33)
- CASP8 (caspase 8)
- CCDC71 (coiled-coil domain containing 71)
- CCS (copper chaperone for superoxide dismutase)
- CEP76 (centrosomal protein 76)
- CLIC3 (CLIC family member 3)
- CLIC4 (CLIC family member 4)
- CLYBL (citramalyl-CoA lyase)
- COL4A2 (collagen type IV alpha 2 chain)
- CXXC1 (CXXC finger protein 1)
- DCUN1D1 (defective in cullin neddylation 1 domain containing 1)
- DRC11 (dynein regulatory complex subunit 11)
- EIF2A (eukaryotic translation initiation factor 2A)
- EPN1 (epsin 1)
- ERI1 (exoribonuclease 1)
- EXOC1 (exocyst complex component 1)
- EXOC3 (exocyst complex component 3)
- EXOC7 (exocyst complex component 7)
- FAM117B (family with sequence similarity 117 member B)
- FERMT1 (FERM domain containing kindlin 1)
- FN3KRP (fructosamine 3 kinase related protein)
- FNTA (farnesyltransferase, CAAX box, subunit alpha)
- GATA6 (GATA binding protein 6)
- GNPDA1 (glucosamine-6-phosphate deaminase 1)
- HESX1 (HESX homeobox 1)
- IFT122 (intraflagellar transport 122)
- INO80B (INO80 complex subunit B)
- INVS (inversin)
- KIF1C (kinesin family member 1C)
- KPNA1 (karyopherin subunit alpha 1)
- L3MBTL3 (L3MBTL histone methyl-lysine binding protein 3)
- LCMT1 (leucine carboxyl methyltransferase 1)
- LOC105371637 (uncharacterized LOC105371637)
- LOC105376797
- LSM14B (LSM family member 14B)
- MARCKSL1 (MARCKS like 1)
- MOB2 (MOB kinase activator 2)
- MROH6 (maestro heat like repeat family member 6)
- MYH10 (myosin heavy chain 10)
- NAA10 (N-alpha-acetyltransferase 10, NatA catalytic subunit)
- NAE1 (NEDD8 activating enzyme E1 subunit 1)
- NEMF (nuclear export mediator factor)
- NLRP1 (NLR family pyrin domain containing 1)
- NT5DC1 (5'-nucleotidase domain containing 1)
- NUDCD3 (NudC domain containing 3)
- ORC6 (origin recognition complex subunit 6)
- PCIF1 (phosphorylated CTD interacting factor 1)
- PDE6D (phosphodiesterase 6D)
- PDRG1 (p53 and DNA damage regulated 1)
- PFAS (phosphoribosylformylglycinamidine synthase)
- PGM3 (phosphoglucomutase 3)
- PGP (phosphoglycolate phosphatase)
- PISD (phosphatidylserine decarboxylase)
- PITPNB (phosphatidylinositol transfer protein beta)
- PMF1 (polyamine modulated factor 1)
- PMM2 (phosphomannomutase 2)
- POLA2 (DNA polymerase alpha 2, accessory subunit)
- POLR1G (RNA polymerase I subunit G)
- PPP4C (protein phosphatase 4 catalytic subunit)
- PRIM1 (DNA primase subunit 1)
- PRKAA1 (protein kinase AMP-activated catalytic subunit alpha 1)
- PRMT5 (protein arginine methyltransferase 5)
- RABGAP1 (RAB GTPase activating protein 1)
- RUFY2 (RUN and FYVE domain containing 2)
- SACK1B (scaffolding CK1 anchoring protein B)
- SH3BP1 (SH3 domain binding protein 1)
- SHPK (sedoheptulokinase)
- SLAIN2 (SLAIN family member 2)
- SMARCC1 (SWI/SNF related BAF chromatin remodeling complex subunit C1)
- SRC (SRC proto-oncogene, non-receptor tyrosine kinase)
- SRPK1 (SRSF protein kinase 1)
- SRPK2 (SRSF protein kinase 2)
- SS18 (SS18 subunit of BAF chromatin remodeling complex)
- STARD9 (StAR related lipid transfer domain containing 9)
- SWAP70 (switching B cell complex subunit SWAP70)
- TAX1BP3 (Tax1 binding protein 3)
- TLN1 (talin 1)
- TMED8 (transmembrane p24 trafficking protein family member 8)
- UBAP1 (ubiquitin associated protein 1)
- UBE2L3 (ubiquitin conjugating enzyme E2 L3)
- UBR7 (ubiquitin protein ligase E3 component n-recognin 7)
- UBXN6 (UBX domain protein 6)
- VTA1 (vesicle trafficking 1)
- WDR70 (WD repeat domain 70)
- YJU2 (YJU2 splicing factor homolog)
- ZNF280C (zinc finger protein 280C)
- ZNHIT2 (zinc finger HIT-type containing 2)

Link: https://cellmodelpassports.sanger.ac.uk/passports/SIDM01139
